# Hot Flashes

Organism: Homo sapiens
Source: Rat Genome Database disease ontology annotations
Evidence codes: IAGP association of genotype and phenotype; ISO sequence orthology

A sudden, temporary sensation of heat predominantly experienced by some women during MENOPAUSE. (Random House Unabridged Dictionary, 2d ed)

Genes annotated directly (2):
- ESR2 (estrogen receptor 2): treatment, ISO PMID:24823389
- HIF1A (hypoxia inducible factor 1 subunit alpha): susceptibility, IAGP PMID:18785001

Identifier: DOID:9001968
Parent terms: is a Signs and Symptoms
